Phenotype: abdominal 1 lateral transverse muscle cell
Species: Drosophila melanogaster
Database: FlyBase phenotype annotations (phenotypic class, or the anatomical structure affected)
Description: Any muscle cell (FBbt:00005074) that is part of some abdominal 1 lateral transverse muscle (FBbt:00058494).
Identifier: FBbt:00000674
Synonyms: A1 LT cell
Parent terms: is a A1-7 lateral transverse muscle cell; is a abdominal 1 transverse muscle cell; part of abdominal 1 lateral transverse muscle
Child terms with annotated genes: abdominal 1 segment border muscle cell (2); muscle cell of abdominal 1 lateral transverse muscle 1 (3); muscle cell of abdominal 1 lateral transverse muscle 2 (3); muscle cell of abdominal 1 lateral transverse muscle 3 (3); muscle cell of abdominal 1 lateral transverse muscle 4 (2)

Genes whose perturbation gives this phenotype (4):
- Ubx (Ultrabithorax): Ubx<MX17> PMID:20038634
- Amph (Amphiphysin): Amph<26> (embryonic stage) PMID:28637766
- klar (klarsicht): klar<1> (embryonic stage) PMID:28637766
- bocks (bocksbeutel): bocks<DP01391> (embryonic stage) PMID:28637766

Further genes annotated to more specific terms (4):
- Dr (Drop)
- drl (derailed)
- insc (inscuteable)
- numb (numb)
